# recombinase activator activity

Organism: Saccharomyces cerevisiae S288C
Source: Gene Ontology annotations
Aspect: molecular function
Evidence codes: IBA biological aspect of ancestor; IDA direct assay

Binds to and increases the activity of a recombinase.

Genes annotated directly (2):
- HOP2 (Hop2p): enables, IBA
- MND1 (Mnd1p): enables, IBA

Complexes and other annotated entities (1):
- HOP2-MND1 recombination assembly factor complex: enables, IDA PMID:15249670

Identifier: GO:0120230
Parent terms: is a enzyme activator activity
